PD 0325901
Homo sapiens, Enrichr library DGIdb Drug Targets 2024

Set type: protein targets of a drug or compound
Resource: https://dgidb.org/

Genes (9):
BRAF, FLT3, KIT, MAP2K1, NRAS, PIK3CA, PTEN, STK11, TP53
